# Autosomal recessive nail dysplasia ORPHA:280654

Organism: Homo sapiens
Source: Enrichr library Orphanet Augmented 2021
Set type: genes associated with a disease
Resource: http://www.orphadata.org/

Genes (101):
PLK2, ULBP3, TXNRD3, AADAT, CHST3, PTPRK, DKK1, CCN2, SH3BP4, FKBP9, ALDH1A3, SEMA3F, VANGL1, FOXC1, PLS3, NTN4, PHKA1, S100A16, COL12A1, AJUBA, EGFR, EPHA2, MID1, FERMT1, YES1,
ARSJ, SH2D4A, TLCD3A, SEPTIN10, DCBLD2, OSMR, FAT1, KITLG, TMEM237, LRP11, EXT1, LAMC2, TSPAN6, LRRC1, YAP1, TWF1, THAP10, RHBDF1, SNAI2, FLNB, CLDN12, PACSIN3, TEAD1, GNG12, ERRFI1,
CCND1, WWTR1, SDC1, DDAH1, CCN1, RND3, LAMA3, PAWR, PLOD2, CRIM1, DSP, RBFOX2, TANC1, ITGAV, RAB23, PARVA, TPBG, PTPN21, LIMA1, ADGRG6, SNX7, FRMD6, LRIG3, LOX, KIRREL1,
ITGA2, ITGA3, TMTC3, PPIC, RAI14, ENAH, MYO1B, LAMC1, LAMB1, PTPRF, PFN2, MET, LRP6, AMOTL2, ANTXR1, SH3D19, CAV1, DOCK1, PERP, RCN1, GPX8, FZD6, NCKAP1, TEAD3, KIAA1217,
KDELR3
